Organism: Candida parapsilosis CDC317
Source: Gene Ontology annotations
Aspect: molecular function
Evidence codes: IEA electronic annotation

Genes annotated directly: enables, IEA (4):
FESUR1 AMO2 NUC2 AMO1

GO term: quinone binding
Binding to a quinone, any member of a class of diketones derivable from aromatic compounds by conversion of two CH groups into CO groups with any necessary rearrangement of double bonds.
Identifier: GO:0048038
Parent terms: is a small molecule binding
